# PKNOX1 (PBX/knotted 1 homeobox 1)

Organism: Homo sapiens
Source: DoRothEA
Confidence scale: A (highest, curated) to E (lowest, predicted from motifs or co-expression)

Confidence C, positive mode of regulation (36):
FGD6, TECR, DNM2, TBPL1, KIAA0513, FAM13A, MARCHF8, PRKCB, MCF2L2, LYRM9, TUSC3, MCC, ARHGAP6, HDAC4, RPS6KC1, GATAD2A, AP4S1, WSCD2, TCF4, JARID2, WNT3, RNF220, MEIS1, TNS1, GALNT2,
PTPN6, MICAL3, SEPTIN9, HIP1, ASTN2, SLC25A25, SIL1, THADA, SPRED2, SPTB, LIMS1
